# resistance to chemicals: increased (Manogepix)

Organism: Candida albicans SC5314
Source: Candida Genome Database phenotype annotations

Genes whose perturbation gives this phenotype (1):
- GWT1 (glucosaminyl-phosphotidylinositol O-acyltransferase): gain of function, heterozygous diploid, classical genetics PMID:31611349

Parent terms: is a resistance to chemicals: increased
